Organism: Homo sapiens
Source: Enrichr library Orphanet Augmented 2021
Set type: genes associated with a disease
Resource: http://www.orphadata.org/

Genes (101):
- ADAM23 (ADAM metallopeptidase domain 23)
- ADGRL2 (adhesion G protein-coupled receptor L2)
- ANK2 (ankyrin 2)
- APLP1 (amyloid beta precursor like protein 1)
- ARHGEF25 (Rho guanine nucleotide exchange factor 25)
- CACNA2D1 (calcium voltage-gated channel auxiliary subunit alpha2delta 1)
- CACNG7 (calcium voltage-gated channel auxiliary subunit gamma 7)
- CDH2 (cadherin 2)
- CHN1 (chimerin 1)
- CLIP3 (CAP-Gly domain containing linker protein 3)
- CNN3 (calponin 3)
- CORO2B (coronin 2B)
- CPE (carboxypeptidase E)
- CRMP1 (collapsin response mediator protein 1)
- CSRNP3 (cysteine and serine rich nuclear protein 3)
- DCLK2 (doublecortin like kinase 2)
- DKK3 (dickkopf Wnt signaling pathway inhibitor 3)
- DOK5 (docking protein 5)
- DPYSL3 (dihydropyrimidinase like 3)
- DPYSL4 (dihydropyrimidinase like 4)
- DZIP1 (DAZ interacting zinc finger protein 1)
- EDIL3 (EGF like and discoidin domains 3)
- EFNB3 (ephrin B3)
- FAM171B (family with sequence similarity 171 member B)
- FBXL7 (F-box and leucine rich repeat protein 7)
- FERMT2 (FERM domain containing kindlin 2)
- FGF2 (fibroblast growth factor 2)
- FGFR1 (fibroblast growth factor receptor 1)
- FHOD3 (formin homology 2 domain containing 3)
- FLNC (filamin C)
- FMN2 (formin 2)
- FNDC4 (fibronectin type III domain containing 4)
- GAP43 (growth associated protein 43)
- GJA1 (gap junction protein alpha 1)
- GLRB (glycine receptor beta)
- GPR176 (G protein-coupled receptor 176)
- GPRASP2 (G protein-coupled receptor associated sorting protein 2)
- GPRC5B (G protein-coupled receptor class C group 5 member B)
- ID4 (inhibitor of DNA binding 4)
- INA (internexin neuronal intermediate filament protein alpha)
- KCNT2 (potassium sodium-activated channel subfamily T member 2)
- KCTD16 (potassium channel tetramerization domain containing 16)
- KIAA1549L (KIAA1549 like)
- LARP6 (La ribonucleoprotein 6, translational regulator)
- LRCH2 (leucine rich repeats and calponin homology domain containing 2)
- LYPD1 (LY6/PLAUR domain containing 1)
- MAGED1 (MAGE family member D1)
- MAGED4 (MAGE family member D4)
- MAGED4B (MAGE family member D4B)
- MAP1B (microtubule associated protein 1B)
- MAP6 (microtubule associated protein 6)
- MMP16 (matrix metallopeptidase 16)
- MPDZ (multiple PDZ domain crumbs cell polarity complex component)
- NACAD (NAC alpha domain containing)
- NDRG4 (NDRG family member 4)
- NEFM (neurofilament medium chain)
- NES (nestin)
- NLGN1 (neuroligin 1)
- NRSN2 (neurensin 2)
- NTM (neurotrimin)
- NUDT11 (nudix hydrolase 11)
- PCDH10 (protocadherin 10)
- PCDH18 (protocadherin 18)
- PCDHGB7 (protocadherin gamma subfamily B, 7)
- PCDHGC3 (protocadherin gamma subfamily C, 3)
- PCDHGC4 (protocadherin gamma subfamily C, 4)
- PEG10 (paternally expressed 10)
- PFN2 (profilin 2)
- PLPPR4 (phospholipid phosphatase related 4)
- PNMA8A (PNMA family member 8A)
- PTPRD (protein tyrosine phosphatase receptor type D)
- PURG (purine rich element binding protein G)
- REEP2 (receptor accessory protein 2)
- SALL1 (spalt like transcription factor 1)
- SFRP1 (secreted frizzled related protein 1)
- SGCB (sarcoglycan beta)
- SGCE (sarcoglycan epsilon)
- SLC6A15 (solute carrier family 6 member 15)
- SLIT2 (slit guidance ligand 2)
- SMARCA1 (SNF2 related chromatin remodeling ATPase 1)
- SMO (smoothened, frizzled class receptor)
- SPOCK1 (SPARC (osteonectin), cwcv and kazal like domains proteoglycan 1)
- SULT4A1 (sulfotransferase family 4A member 1)
- SYNDIG1 (synapse differentiation inducing 1)
- SYT1 (synaptotagmin 1)
- TCEAL7 (transcription elongation factor A like 7)
- TENM3 (teneurin transmembrane protein 3)
- THY1 (Thy-1 cell surface antigen)
- TMEFF1 (transmembrane protein with EGF like and two follistatin like domains 1)
- TMEM200C (transmembrane protein 200C)
- TMEM35A (transmembrane protein 35A)
- TMEM47 (transmembrane protein 47)
- TMEM59L (transmembrane protein 59 like)
- TRAM1L1 (translocation associated membrane protein 1 like 1)
- TRO (trophinin)
- TRPC4 (transient receptor potential cation channel subfamily C member 4)
- TUB (TUB bipartite transcription factor)
- TUBB2B (tubulin beta 2B class IIb)
- TUBB3 (tubulin beta 3 class III)
- UCHL1 (ubiquitin C-terminal hydrolase L1)
- ZNF423 (zinc finger protein 423)

Set: Early-onset progressive neurodegeneration-blindness-ataxia-spasticity syndrome ORPHA:352654
